Organism: Mus musculus
Source: Mouse Genome Informatics, Mammalian Phenotype annotations of single-gene genotypes

Genes whose perturbation gives this phenotype (34):
- Amot (angiomotin): Amot<tm1Bhr>/Amot<tm1Bhr> PMID:17699752; Amot<tm1Bhr>/Y PMID:17699752
- Angptl4 (angiopoietin-like 4): Angptl4<tm1Vlcg>/Angptl4<tm1Vlcg> PMID:21832056
- Ankrd17 (ankyrin repeat domain 17): Ankrd17<tm1.1Yty>/Ankrd17<tm1.1Yty> PMID:19619540
- Bcas3 (BCAS3 microtubule associated cell migration factor): Bcas3<tm1.1Msin>/Bcas3<tm1.1Msin> PMID:29618843
- C1galt1 (core 1 synthase, glycoprotein-N-acetylgalactosamine 3-beta-galactosyltransferase, 1): C1galt1<tm1Rpmc>/C1galt1<tm1Rpmc> PMID:14745002
- Cbfb (core binding factor beta): Cbfb<tm1Spe>/Cbfb<tm1Spe> PMID:8929538
- Cdk13 (cyclin dependent kinase 13): Cdk13<tm1a(EUCOMM)Hmgu>/Cdk13<tm1a(EUCOMM)Hmgu> PMID:31440507
- Cdsn (corneodesmosin): Cdsn<tm1Mmat>/Cdsn<tm1Mmat> PMID:18436651
- Col15a1 (collagen, type XV, alpha 1): Col15a1<tm1Pih>/Col15a1<tm1Pih> PMID:11158616
- Dll4 (delta like canonical Notch ligand 4): Dll4<tm1Grid>/Dll4<+> PMID:15466160
- Eng (endoglin): Eng<tm1Hma>/Eng<tm1Hma> PMID:10625534
- Fbln1 (fibulin 1): Fbln1<tm1Tmpl>/Fbln1<tm1Tmpl> PMID:11564885
- Foxm1 (forkhead box M1): Foxm1<tm1.1Rhc>/Foxm1<tm1.1Rhc> PMID:15817462
- Hsd17b7 (hydroxysteroid (17-beta) dehydrogenase 7): Hsd17b7<tm1Mpo>/Hsd17b7<tm1Mpo> PMID:20185768
- Il6 (interleukin 6): Il6<tm1Kopf>/Il6<tm1Kopf> PMID:19234091
- Itgb8 (integrin beta 8): Itgb8<tm1Lfr>/Itgb8<tm1Lfr> PMID:12050137
- Jmjd8 (jumonji domain containing 8): Jmjd8<tm1(KOMP)Vlcg>/Jmjd8<tm1(KOMP)Vlcg> PMID:27199445
- Lama4 (laminin, alpha 4): Lama4<tm1Ktry>/Lama4<tm1Ktry> PMID:11809810; Lama4<tm1Ktry>/Lama4<tm1Ktry> PMID:16204254
- Lif (leukemia inhibitory factor): Lif<tm1Stw>/Lif<tm1Stw> PMID:18521186
- Lpl (lipoprotein lipase): Lpl<tm1Bres>/Lpl<tm1Bres> PMID:8675619
- Meis1 (Meis homeobox 1): Meis1<tm1Ngc>/Meis1<tm1Ngc> PMID:14713950
- Nid1 (nidogen 1): Nid1<tm1Dong>/Nid1<tm1Dong> PMID:12480912
- P4ha1 (procollagen-proline, 2-oxoglutarate 4-dioxygenase (proline 4-hydroxylase), alpha 1 polypeptide): P4ha1<tm1Jomy>/P4ha1<tm1Jomy> PMID:17135260
- Pdgfb (platelet derived growth factor subunit B): Pdgfb<tm1Cbet>/Pdgfb<tm1Cbet> PMID:11331305; Pdgfb<tm3.1Cbet>/Pdgfb<tm3.1Cbet> PMID:12897053; Pdgfb<tm3.1Cbet>/Pdgfb<tm3.1Cbet> PMID:20944627
- Plvap (plasmalemma vesicle associated protein): Plvap<tm1.2Rvst>/Plvap<tm1.2Rvst> PMID:23237953; Plvap<tm1e(EUCOMM)Hmgu>/Plvap<tm1e(EUCOMM)Hmgu> PMID:22782339
- Psen1 (presenilin 1): Psen1<tm1Hko>/Psen1<tm1Hko> PMID:12834865
- Ptger4 (prostaglandin E receptor 4 (subtype EP4)): Ptger4<tm1Bhk>/Ptger4<tm1Bhk> PMID:9363893
- Snx13 (sorting nexin 13): Snx13<tm1.1Frq>/Snx13<tm1.1Frq> PMID:17077144
- Tab1 (TGF-beta activated kinase 1/MAP3K7 binding protein 1): Tab1<tm1Geny>/Tab1<tm1Geny> PMID:12464436
- Unc5b (unc-5 netrin receptor B): Unc5b<tm1Matl>/Unc5b<tm1Matl> PMID:15510105
- Vegfa (vascular endothelial growth factor A): Vegfa<tm1Pec>/Vegfa<tm1Pec> PMID:10229225; Vegfa<tm2Pec>/Vegfa<tm2Pec> PMID:11381259
- Vezf1 (vascular endothelial zinc finger 1): Vezf1<tm1Stmn>/Vezf1<tm1Stmn> PMID:15882861
- Wasf2 (WASP family, member 2): Wasf2<tm1Tta>/Wasf2<tm1Tta> PMID:12879075
- Zmiz1 (zinc finger, MIZ-type containing 1): Zmiz1<tm1Zsu>/Zmiz1<tm1Zsu> PMID:17967885

Further genes annotated to more specific terms (58):
- Actn4 (actinin alpha 4)
- Adtrp (androgen dependent TFPI regulating protein)
- Apela (apelin receptor early endogenous ligand)
- Apln (apelin)
- Apoe (apolipoprotein E)
- Arhgdia (Rho GDP dissociation inhibitor alpha)
- Asb4 (ankyrin repeat and SOCS box-containing 4)
- Bcam (basal cell adhesion molecule)
- Bcl2 (B cell leukemia/lymphoma 2)
- Bdkrb2 (bradykinin receptor, beta 2)
- Ccl2 (C-C motif chemokine ligand 2)
- Ccr2 (C-C motif chemokine receptor 2)
- Cd151 (CD151 antigen)
- Cd36 (CD36 molecule)
- Cd46 (CD46 antigen, complement regulatory protein)
- Cdc42ep1 (CDC42 effector protein 1)
- Cfh (complement component factor h)
- Clic5 (chloride intracellular channel 5)
- Clu (clusterin)
- Col4a1 (collagen, type IV, alpha 1)
- Col4a3 (collagen, type IV, alpha 3)
- Col4a5 (collagen, type IV, alpha 5)
- Crim1 (cysteine rich transmembrane BMP regulator 1)
- Dll1 (delta like canonical Notch ligand 1)
- Efemp1 (epidermal growth factor-containing fibulin-like extracellular matrix protein 1)
- Fas (Fas cell surface death receptor)
- Foxc2 (forkhead box C2)
- Fras1 (Fraser extracellular matrix complex subunit 1)
- Gdnf (glial cell line derived neurotrophic factor)
- Ins2 (insulin II)
- Itga3 (integrin alpha 3)
- Lama5 (laminin, alpha 5)
- Ldlr (low density lipoprotein receptor)
- Lmx1b (LIM homeobox transcription factor 1 beta)
- Magi2 (membrane associated guanylate kinase, WW and PDZ domain containing 2)
- Mark2 (MAP/microtubule affinity regulating kinase 2)
- Mb (myoglobin)
- Mgp (matrix Gla protein)
- Mocos (molybdenum cofactor sulfurase)
- Mpv17 (MpV17 mitochondrial inner membrane protein)
- Myo1e (myosin IE)
- Nfe2l2 (nuclear factor, erythroid derived 2, like 2)
- Nos3 (nitric oxide synthase 3, endothelial cell)
- Notch2 (notch 2)
- Nphs2 (nephrosis 2, podocin)
- Pdgfrb (platelet derived growth factor receptor, beta polypeptide)
- Pja2 (praja ring finger ubiquitin ligase 2)
- Pkhd1 (polycystic kidney and hepatic disease 1)
- Plxnd1 (plexin D1)
- Ppargc1a (peroxisome proliferative activated receptor, gamma, coactivator 1 alpha)
- Prokr1 (prokineticin receptor 1)
- Ptgs2 (prostaglandin-endoperoxide synthase 2)
- Rrm2b (ribonucleotide reductase M2 B (TP53 inducible))
- Stox1 (storkhead box 1)
- Tcf21 (transcription factor 21)
- Traf3ip2 (TRAF3 interacting protein 2)
- urehr1
- Wt1 (WT1 transcription factor)

Phenotype: abnormal capillary morphology
any structural anomaly of the small branching blood vessels that form a network between the arterioles and venules, where the exchange of water, oxygen, carbon dioxide, and other nutrient and waste chemical substances occurs between the blood and the surrounding tissues
Identifier: MP:0003658
Synonyms: abnormal capillaries
Parent terms: is a abnormal blood vessel morphology
Child terms with annotated genes: abnormal choriocapillaris morphology (8); abnormal kidney capillary morphology (47); dilated capillary (14); abnormal capillary branching pattern (5); abnormal capillary density (9); increased capillary tortuosity (2)
